# Townes-Brocks-Branchiootorenal-Like Syndrome

Organism: Rattus norvegicus
Source: Rat Genome Database disease ontology annotations
Evidence codes: ISO sequence orthology

Genes annotated directly (1):
- Sall1 (spalt-like transcription factor 1): ISO from ClinVar PMID:14755477

Identifier: DOID:9004452
Parent terms: is a Townes-Brocks syndrome
